glutamate-tRNA(Gln) ligase activity (GO:0050561)
Homo sapiens, miEAA, GO Annotations indirect mature

microRNAs (8):
- hsa-miR-32-5p
- hsa-miR-320a-3p
- hsa-miR-92a-3p
- hsa-miR-218-5p
- hsa-miR-17-5p
- hsa-miR-92b-3p
- hsa-miR-331-3p
- hsa-miR-16-5p
